# 15955831-SuppTable6

Organism: Homo sapiens
Source: Harmonizome dataset GeneSigDB Published Gene Signatures
Set type: PubMedID
Association: gene-PubMedID associations by PubMedID of publication reporting gene signature
Measurement: association by data aggregation

Genes (36):
DSCC1 ARMC6 PLK4 INTS7 NCAPH GINS2 RBL1 GINS3 LIG1 IFT74 PRMT1 MCM5 MKI67 CALR POLD1 CENPM RUVBL1 CCDC22 ETFDH GOLIM4 AGK TMEM177 NSD2 BRCA1 IPO5
PDSS2 FANCI MRE11 CHAF1A NAA40 SERPINB2 GMDS DPH2 GPATCH1 CEP63 MSH5

Study: PMID:15955831
Link: http://genesigdb.org/genesigdb/signaturedetail.jsp?signatureId=15955831-SuppTable6
